microRNA set: regulation of neural precursor cell proliferation (GO:2000177)
Species: Homo sapiens
Database: miEAA, GO Annotations indirect mature

microRNAs (208):
hsa-miR-766-3p, hsa-miR-203a-3p, hsa-miR-378j, hsa-miR-6855-5p, hsa-miR-642a-5p, hsa-miR-6129, hsa-miR-4418, hsa-miR-7157-5p, hsa-miR-1243, hsa-miR-5698, hsa-miR-1252-5p, hsa-miR-6088, hsa-let-7a-5p, hsa-miR-4325, hsa-miR-4503, hsa-miR-877-3p, hsa-miR-3156-5p, hsa-miR-4723-5p, hsa-miR-1271-5p, hsa-miR-125b-5p, hsa-miR-8083, hsa-miR-5692a, hsa-miR-6768-5p, hsa-miR-3667-3p, hsa-miR-6500-3p,
hsa-miR-6892-3p, hsa-miR-339-5p, hsa-miR-4458, hsa-miR-5587-5p, hsa-miR-548t-5p, hsa-miR-495-3p, hsa-miR-581, hsa-miR-1275, hsa-miR-6086, hsa-miR-6133, hsa-miR-4481, hsa-miR-4672, hsa-miR-4768-3p, hsa-let-7i-5p, hsa-miR-6858-5p, hsa-miR-6734-3p, hsa-miR-6868-3p, hsa-miR-5680, hsa-miR-1298-3p, hsa-miR-5688, hsa-miR-301b-3p, hsa-miR-3129-5p, hsa-miR-1224-5p, hsa-miR-637, hsa-miR-8089,
hsa-miR-222-5p, hsa-miR-552-5p, hsa-miR-4759, hsa-miR-593-5p, hsa-miR-1264, hsa-miR-96-5p, hsa-miR-1321, hsa-miR-98-5p, hsa-miR-6130, hsa-miR-32-5p, hsa-miR-4756-5p, hsa-miR-4789-5p, hsa-miR-199a-3p, hsa-miR-33a-5p, hsa-miR-200c-3p, hsa-miR-215-5p, hsa-miR-183-5p, hsa-miR-4665-5p, hsa-miR-340-5p, hsa-miR-665, hsa-let-7d-5p, hsa-miR-4773, hsa-miR-4677-3p, hsa-miR-6870-5p, hsa-miR-335-3p,
hsa-miR-378a-3p, hsa-miR-2115-3p, hsa-miR-1183, hsa-miR-6825-5p, hsa-miR-6819-5p, hsa-miR-4310, hsa-miR-509-5p, hsa-miR-2276-5p, hsa-miR-548n, hsa-miR-6812-5p, hsa-miR-6792-5p, hsa-miR-19a-3p, hsa-miR-4533, hsa-miR-9-5p, hsa-miR-4689, hsa-miR-452-3p, hsa-miR-130a-3p, hsa-miR-6127, hsa-miR-6748-3p, hsa-miR-4472, hsa-miR-429, hsa-miR-6839-5p, hsa-miR-377-5p, hsa-miR-192-5p, hsa-miR-2110,
hsa-miR-383-5p, hsa-miR-7153-5p, hsa-miR-509-3-5p, hsa-miR-6873-5p, hsa-miR-580-3p, hsa-miR-651-3p, hsa-let-7b-5p, hsa-miR-4510, hsa-miR-6881-5p, hsa-miR-4271, hsa-miR-6737-5p, hsa-miR-3169, hsa-miR-1256, hsa-miR-1296-3p, hsa-miR-7-2-3p, hsa-miR-7111-5p, hsa-miR-5584-3p, hsa-miR-7155-5p, hsa-miR-329-5p, hsa-miR-4500, hsa-miR-34c-3p, hsa-miR-765, hsa-miR-124-3p, hsa-miR-3158-5p, hsa-miR-548az-5p,
hsa-miR-3927-3p, hsa-miR-298, hsa-miR-200b-3p, hsa-miR-4784, hsa-miR-4745-5p, hsa-miR-17-5p, hsa-miR-3170, hsa-miR-4311, hsa-miR-4473, hsa-miR-103a-3p, hsa-miR-425-5p, hsa-miR-302c-5p, hsa-miR-4747-5p, hsa-miR-133b, hsa-miR-10a-3p, hsa-miR-4433a-3p, hsa-miR-6780b-5p, hsa-miR-4671-3p, hsa-miR-5093, hsa-miR-146a-5p, hsa-miR-6780a-3p, hsa-miR-202-3p, hsa-miR-133a-3p, hsa-miR-3915, hsa-miR-3686,
hsa-miR-4725-3p, hsa-miR-6758-5p, hsa-miR-4295, hsa-miR-4739, hsa-miR-7106-5p, hsa-miR-655-5p, hsa-miR-7-1-3p, hsa-miR-5010-5p, hsa-miR-130b-3p, hsa-miR-5572, hsa-miR-3935, hsa-miR-3150b-3p, hsa-miR-589-5p, hsa-miR-5681a, hsa-miR-4653-3p, hsa-miR-4700-5p, hsa-miR-4770, hsa-miR-19b-3p, hsa-miR-4468, hsa-miR-5003-3p, hsa-miR-143-3p, hsa-miR-6783-5p, hsa-miR-6831-5p, hsa-miR-3679-3p, hsa-miR-4708-5p,
hsa-miR-4495, hsa-miR-1179, hsa-miR-146b-5p, hsa-miR-4433b-3p, hsa-miR-454-3p, hsa-let-7c-5p, hsa-let-7e-5p, hsa-miR-5196-5p, hsa-miR-4525, hsa-miR-1276, hsa-miR-4446-5p, hsa-miR-3925-3p, hsa-miR-193b-3p, hsa-let-7g-5p, hsa-miR-455-3p, hsa-miR-4761-3p, hsa-miR-4447, hsa-miR-3614-5p, hsa-miR-4679, hsa-miR-3908, hsa-miR-2278, hsa-let-7f-5p, hsa-miR-34a-3p, hsa-miR-301a-3p, hsa-miR-4667-5p,
hsa-miR-199b-3p, hsa-miR-4779, hsa-miR-182-5p, hsa-miR-4428, hsa-miR-3117-3p, hsa-miR-625-5p, hsa-miR-3666, hsa-miR-936
